Organism: Homo sapiens
Source: Gene Ontology annotations
Aspect: biological process
Evidence codes: IDA direct assay; IMP mutant phenotype

Genes annotated directly (3):
- GNL3L (G protein nucleolar 3 like): involved in, IDA (has input TERF1) PMID:19487455; IMP (has input TERF1) PMID:19487455
- GNL3 (G protein nucleolar 3): involved in, IMP (has input RAD51) PMID:22641345
- PML (PML nuclear body scaffold): involved in, IDA (has input RAD51) PMID:22641345

GO term: positive regulation of protein localization to chromosome, telomeric region
Any process that activates or increases the frequency, rate or extent of protein localization to chromosome, telomeric region.
Identifier: GO:1904816
Synonyms: positive regulation of protein localisation to chromosome, telomeric region; positive regulation of protein localization to telomere; up regulation of protein localisation to chromosome, telomeric region; up regulation of protein localization to chromosome, telomeric region; up regulation of protein localization to telomere; up-regulation of protein localisation to chromosome, telomeric region
Parent terms: is a positive regulation of protein localization; is a regulation of protein localization to chromosome, telomeric region
Regulates: positively regulates protein localization to chromosome, telomeric region
